Organism: Sus scrofa
Source: TISSUES (Jensen lab), experiments channel; confidence from 1 to 5 (part 2 of 3)
Aspect: BrendaTissueOBO

Genes annotated directly: confidence 1, Array, continued:
A0A5G2RNA6_PIG, STRN4, NLK, KPTN, AGL, CNTNAP5, FSD1L, MRPL14, ATE1, BMS1, TMEM139, ST3GAL2, GFRA4, FZD10, MIR503, ZNF777, PPP1R3D, ACVR2A, LRRK2, ACKR3, DNAJB9, INTS13, CDK5RAP3, ASPM, APCDD1L,
EIF5B, LETM1, GPRASP3, HOXA2, ATP8B2, POLR3E, A0A5G2R9S5_PIG, SMPD1, N4BP2, OLFML2A, CLN5, DNAJC2, RASSF1, SRSF10, MRPS11, CNP, PLCXD3, ADRA2B, ARHGAP12, TRIM14, AGPAT4, FAM117B, UTS2, SPRED3, ABHD6,
NR3C1, HOXB8, LRIG3, LOC100515784, CKAP2L, LDHD, MIR100, CPEB1, GEM, PEA15, LOC100156062, AMFR, ECHDC3, NRBF2, ARHGEF11, ssc-miR-296-5p, ZNF335, ZNF436, PLEKHM1, SLC26A5, ZBTB1, RASGRP1, GALK1, WDCP, ANKS4B,
PTGR1, GPC4, SLC33A1, ATG13, SPHKAP, ADCY1, LRRC3C, CITED4, ACADL, BMP6, GGNBP2, TRIM39, PGLYRP1, CLC, GARIN5A, KCNH2, ARHGEF39, TLCD1, FRMD1, F1S7L1_PIG, PIEZO2, RHBDF1, RBM42, TUT7, LIPG,
RIF1, STK36, LOC100737816, PREX2, AGTRAP, PHB2, MMP15, KDM4A, RPS2, SELENOS, TEK, NUP42, MTPAP, ACVR2B, DHRS7, INHBA, CAMKK1, LOC100510975, PHLPP2, SENP3, SCRN2, C14H12orf43, COMTD1, PTCD3, ORAI1,
HEBP2, ATF3, EIF3I, TMED3, PRSS16, CCAR2, SBF1, LMO4-2, UROD, TMEM116, NIN, LOC102162486, MSC, MED23, STYX, RGS1, FCRLA, UCP2, MST1R, LOC100625810, LIN7B, HMCES, LOC100153719, PHKA2, PRPF6,
CARM1, PRPSAP2, NR2C1, DNAJC17, FGD1, I3LM43_PIG, RAD54L2, F1S9H7_PIG, NUDCD3, ID1, CAMSAP1, UFSP2, STON2, DMRTA2, RRN3, ERI2, SARNP, SAP30BP, C6orf62, CYP2W1, FES, ZNF423, DHX30, USP36, APAF1,
PTPN22, C1QL3, TRAF1, BCL10, POU3F4, MIR9-1, UMPS, TFAM, I3LKY7_PIG, NDUFA5, GGT5, NOL6, MFGE8, COPS9, GPRIN1, MRPL24, CHD1L, HCST, ARHGEF26, TMEM42, FAM234A, LOC100521140, PLIN2, WDFY4, KIF16B,
MRPS2, FOLR2, CACNG4, AVEN, SLC35F3, LOC110255326, RGMA, CCR10, NFYB, CDH16, LMBR1, PPTC7, AKAP17B, AGPAT3, LRSAM1, CCDC127, CITED1, TRAF7, ABCA7, ADAP2, TBC1D22B, ZNF76, NEK7, PLOD1, LMF1,
SLC2A4, NUP93, TAMM41, DESI1, FAM131C, KIAA2012, PFAS, CPLX1, TMEM184B, HDHD2, TPK1, C9orf131, C14H8orf74, EPB41L2, SLC35B3, RAB22A, SLC25A53, RNF115, KRT25, P2RY13, TM2D2, IL10RA, TSTD2, APH1B, STX3,
BCL11A, LOC102167001, APEH, OLFML3, GPR137B, MAIP1, COX18, PI15, RIC1, GNL3L, DIS3L2, C11orf52, KRT75, DNAJB3, CCDC74B, SUDS3, TATDN3, KY, LGI1, STXBP5, SSU72, CTDP1, FAM13C, CISH, GPT2,
MASTL, WDFY3, TCEA1, FAM8A1, PLCL2, PCSK2, MRPL12, YBX2, INVS, ARID1B, DCHS1, CLDN23, QRSL1, PLXNA4, IRS1, E2F4, CA10, BDKRB2, ITGA5, ZUP1, RPL39, KDM5A, TTR, TIMM29, POLB,
SEMA4F, TMEM185A, NUDT13, SH3GL2, THOC1, TDRD3, MFAP3, ETFRF1, MYT1L, BUB1B, PKP2, PDGFRL, CINP, BTBD19, ZNF106, ZNF839, LEPROT, CHST3, SRCIN1, POU6F1, CAVIN2, GALR3, CDK2AP1, C15orf39, GALM,
CARS2, USP5, HNRNPH3, KAZALD1, LSM6, NDUFS1, TXLNG, TLK2, I3LA07_PIG, SCO1, VPS11, CRTC3, OTOS, ZBTB33, SNUPN, CMPK2, LOC110255374, KCNJ3, GTF2B, DUSP12, TLNRD1, PRKG1, TM4SF1, PLP1, UCHL1,
MAPKAPK2, LOC100624152, RPS11, NCCRP1, EBP, LIMS2, IL1R1, ELAC1, CCDC14, TUBA8, PDZD11, EXOG, UFD1, TREM1, PLGRKT, SLC25A25, RELL1, NDUFS6, ZNF792, PTGES3, MIR320, ZMYM5, FEZ2, SENP5, ARMCX3,
BCORL1, ABHD14A, AMELX, TATDN2, HDAC6, TMEM192, A0A286ZHX0_PIG, NGFR, CPXM2, CAMK1, CDK1, PTTG1, MTMR10, DFFB, EVL, RMDN3, AATF, KCND3, STARD5, TOP2B, ZNF445, CD3G, MCRIP2, PEX5, KIF14,
TRIP11, RBM22, MFAP2, TOPORS, MEGF9, NDUFAF1, PROX1, COL12A1, TEX10, DCAF8, ZRANB1, GIGYF2, CSPG4, RIC3, SPAG5, GTF2IRD1, GSTO1, NECTIN3, P4HA2, HOXA4, TRIM4, BCAT1, BOC, DRG1, TAF5L,
TLN2, DST, NSFL1C, RBFOX2, ADORA2B, SPECC1L, CCDC61, RPE, ALDH1A3, EIF3E, ABCC9, XRCC3, TPM4, LSR, POLR3B, GGA3, NAA30, FBXO30, UTP11, TTC7B, KMT2D, PRKN, AKAP7, NIF3L1, CLK1,
ADAMTS15, GAP43, BCLAF3, SCN3A, XIRP2, CALCRL, ANKS3, RASEF, PPWD1, POLD3, KLHDC7B, SGK2, PXDN, SLC35A1, CDH13, CDKN2C, SLC35F2, PRDM12, TBCB, TBCK, NIT1, ADA, KLHL42, HHAT, GCNT1,
ARL6, FRG1, USP8, RMI2, CCN5, SECISBP2, PLAAT3, SLC24A2, SLITRK5, FAM114A1, UNC13B, SDF2L1, SLC52A3, HBS1L, ATG16L1, A0A287B8J8_PIG, YIPF2, CIITA, NCBP1, BCL2L1, WRNIP1, MON1B, MCCD1, SHROOM3, FCN1,
COL9A2, TRPV5, SLC11A1, KIAA1217, USP28, ssc-miR-28-5p, PNKP, TGFB2, MTUS1, TTC7A, TMEM176A, LOC100154323, DCTN1, EXOC5, ROBO2, ERFE, DNHD1, ASL, RMI1, EED, ST6GAL2, KLHDC10, OSBPL7, INS, LOC100516631,
CSPP1, ADAMTS8, NPAS3, PTGER3, WASHC4, PLAC9, SCIMP, ODAD4, RBM24, ATP5MK, TMC7, GPD1, NEK5, TFPI2, RGR, POFUT2, TMEM26, HMX3, UNC80, FEM1C, UBTD2, RIC8B, NECTIN1, C19orf54, KMT5A,
ABTB1, GALNT2, RNF224, UTP23, SUPV3L1, ZNF609, DMPK, LSG1, MCAT, CCL20, FOXN4, KCNB1, TMEM129, BMI1, ALOX5, ITGB3, GALP, SUOX, GUCY1A1, PTGS1, CCN4, PYGB, TMEM268, FAM185A, CDK3,
SALL1, STAMBPL1, BCL3, DARS2, F1RXJ3_PIG, CXorf21, DDX42, TTC23, RNPEPL1, MTREX, HSD11B1, CLCC1, LOC100522263, KCNG4, ISG20L2, MAD2L1BP, FAM20C, FGR, DET1, SLC3A1, QPRT, GDF10, MMP9, IL17F, PTK2B,
BCOR, A0A5G2RBJ3_PIG, TUBGCP3, WNT9B, STMN2, LOC110255232, PARN, ADCK1, PLIN4, METTL3, ELL, MXD4, DBT, MINDY4, PIF1, SEMA4A, TP53BP2, LDLRAD1, PPHLN1, KLHL5, LOC100515166, TMEM67, EMID1, PRF1, ZNF572,
TMEM213, CCL11, HOXB6, LCK, ARID4A, NDUFA6, EFEMP1, MSH4, CENPW, SYNDIG1, PIK3CD, WDR46, NUDC, ACAT1, SSR4, ISM1, DLAT, EPS8L3, MKRN2, NTF4, WDR4, TMCC2, HSD3B1, PRDM6, XRCC1,
F1SUX2_PIG, MAPK4, SLC35H1, MIR185, MIGA1, KLF9, CAPG, SPATA2L, AMER1, A0A5G2QG23_PIG, TBC1D1, RBM38, SRSF5, C1orf131, LTN1, CDK10, PDPR, CAB39L, LOC100156611, TMEM128, LOC100523076, ENOSF1, DHX35, SMG5, NDUFAF7,
TASOR, ING3, SETDB2, HRH4, ORC3, GRHPR, DNAJC7, SESN3, NEURL4, SEMA3A, PLPP6, HPS1, NOL3, NOSTRIN, TAF6L, HIBCH, IDO1, SLC51B, ILKAP, FNDC4, UXS1, NIBAN2, SOBP, RNASE1, BABAM2,
SCART1, SNRPD3, AGPAT5, JMY, BST1, EXOSC8, SLC38A5, AEN, ITGBL1, CCDC39, RAB3IP, RBBP5, SOHLH1, KLHDC4, POLR3K, RBM27, AKIRIN2, CASZ1, CD59, BNC2, DUSP3, NPR2, ORMDL1, FAAH, PRRT2,
SMARCC2, HCRT, DKK2, KIF2C, GNB5, GRM7, ADRA2A, UBE2J2, GP2, ADGRA3, KLF1, SLC5A9, LYPD1, MPI, CPEB3, NUDT19, ATOSB, WDR45, NUCB1, CDC25B, ANTKMT, RAI2, TFB1M, EPHB3, HMOX1,
PERM1, TMTC1, ABCF1, BZW2, FOXP2, SHQ1, PGAP3, RRP9, CCNG2, TMEM101, PPP1R8, DPP9, TBC1D9, WDR86, ASAP1, PLAUR, MARCHF6, TMEM234, UTP6, NID2, KATNIP, MIR182, MAP1B, KATNAL1, DPM2,
ZZZ3, CTNNBIP1, AIFM1, HS6ST1, INKA2, OR10S1, MIR214, LOC100737912, A0A5G2QGQ9_PIG, A0A5G2RGZ8_PIG, LOC100514860, KLHL20, ASPN, NSRP1, LHFPL4, HSF4, PPL, KIAA0930, ARHGEF3, DCAF6, GMFG, SH3BGRL, PTPN23, LOC100524508, BPHL,
SYNM, PUS3, FYB1, RNASEK, PRDM4, FBXO25, EXOSC4, WBP1, CYRIB, MEOX1, ATP2B3, LEMD2, P3H2, CC2D2A, IGFBP6, EIF1B, TTLL7, TOR1AIP1, NDP, IFT172, ZNF70, ANKRD49, ATXN2L, SAMSN1, LTBR,
PYGO1, SPG11, GRIN3A, NME7, MMP23, KATNA1, LOC100154042, TRAF3IP2, STRA8, LOC100154182, TMEM87A, TSSK4, GSG1L, LOC110259162, CLEC2B, PDE12, ZCCHC4, SCNN1D, NEK8, ADRB1, PLEKHH1, GPR155, RPTOR, DNAJC12, GALNT8,
CYB5A, MIR107, SNX20, ARAP2, AEBP2, ZNF462, LOC100620277, ME2, CPE, ASNS, NKD1, KCNU1, COPS7A, KAT2A, MGAT5B, TPRA1, SLC35F6, PLEKHA5, TMEM168, AP5Z1, DCP1B, BHLHA15, F1SCQ0_PIG, LAS1L, OLIG1,
ATAD2B, PPP5C, MLST8, NDUFB5, ABCA12, SYMPK, SCO2, NDUFS7, FABP6, SYNJ1, MORC2, RHBDD1, REEP1, LOC100737180, EMX2, TOMM20, VTN, SEZ6L, A0A287BRI2_PIG, NR1D2, PACSIN1, SLC22A15, LOC110258131, PHLPP1, ERN1,
RPS27L, VAMP4, S100A16, ZNF703, DNAH9, ASPNAT, HS3ST3A1, ITGB1BP1, SOSTDC1, PRCC, PDLIM3, ING1, RALA, FAM234B, NME3, PAFAH2, HMGXB4, BRICD5, GNL2, TMEM181, CRYAB, CHRNA3, IL15RA, LAMTOR1, EIF1AD,
CDH6, MN1, QPCTL, ARHGEF16, SNX10, U2AF1L4, RAB35, SRGAP2, GGT7, A0A287BGX5_PIG, MFN2, KDM4C, NRDC, NCAPG2, RMC1, RFC1, DGKZ, TTC31, CTCFL, UST, SLC5A1, HAPLN3, A0A287AX26_PIG, PROK1, NFYC,
RPL27, DIP2C, KLHL1, AFG2B, AFG2A, TADA2B, DDX47, TGDS, GPR68, FUBP3, BBLN, ZNF831, PPP1R7, FLOT2, RNF114, LOC100153240, PEX14, RARA, INA, ALDH5A1, SMIM15, WAPL, ST6GALNAC2, RAP2C, BRD10,
CLCF1, PPP1R15B, TRAIP, GALNT9, ARHGEF38, ADCY5, CHD6, DDX24, SPC25, TAC4, CTRL, CDK13, ZNF250, LOC100739490, PENK, FCHO2, FBXO40, ZNF34, MRPS18A, HES7, PLCL1, DAPP1, RPL27A, SH2D6, FOXB1,
FKBP14, WWP1, SYN2, OR51F2, MEGF8, URB2, METRNL, GATAD1, ANO10, ATP6V0D1, BCL11B, SULF1, A0A287B5P1_PIG, ATP4B, VIPAS39, HCN3, NIT2, CDK11, PLPP7, LOC100524873, CD83, PPP1R26, PTRH1, HEXD, CEP192,
CROT, REL, SCAI, RASSF2, GPC3, PNPO, NPM3, LRIG1, VPS54, ZMAT3, MIR95, SLC45A3, USP1, RABGEF1, RPP25L, RGS6, LOC100624329, PLEKHG6, GTF2A1, TTC39C, PSMA5, AARS2, USP38, ADORA3, TRIM62,
WNT7A, C5orf30, CPSF2, GTF3C5, LOC100620339, THEMIS2, ANKH, SOCS5, PDCL3, SYTL5, EDRF1, PRKG2, VWA1, HSDL2, SLC25A4, HIVEP1, CDR2L, CSGALNACT2, CASP9, EML2, CYP2D6, RXYLT1, HOXA13, LRRTM3, POT1,
IP6K1, FCSK, ABITRAM, MRPL22, LGI3, DIXDC1, ITGB6, RHEB, LOC110255217, TBC1D16, TRAPPC2B, ISLR, MKKS, ARFIP1, MAN2A2, A0A5G2R0J5_PIG, VIP, OSTC, BCAP29, PLD2, RAB11FIP1, AP4E1, ATP6V0A4, GPATCH2, TMED5,
UACA, CRAMP1, TRMT6, ALDH3A2, YKT6, NKIRAS2, WDR31, PLCB2, EXOSC3, FBLN5, STAB1, PPP1R3C, ADCYAP1R1, MON1A, SLC35G1, HHIPL1, GDAP2, SGK3, SNRPA1, OASL, MYO5C, LOC100515551, FOXD4, PEX11A, BEX1,
ADGB, VPS33A, MAFF, RPS19, CSNK1G2, SCAF1, TTC1, EMC10, ST8SIA1, GMCL1, GPATCH4, BMP5, MED15, IPO13, LAMB2, KCNE5, SOCS4, TAX1BP3, GMPR, MTHFR, LOC100153598, CUX2, VWA2, ATOH1, TTLL12,
XCR1, CYB5R1, PPIL1, LTBP1, CCBE1, OGFOD1, TRMT2B, IER3IP1, CD34, ITGAL, SPHK1, SEMA3B, NCAPG, PARD6B, POLI, TRAPPC2L, UAP1, C20orf194, SYNGR1, RASSF8, RBM4B, LOC100155138, LIPM, NEIL1, RSL1D1,
UHRF2, PCSK1N, NOPCHAP1, CHIC1, AMN, ZFPM2, DOP1A, MAMLD1, TMTC4, ssc-miR-155-3p, PLLP, RFC5, PAPOLG, KCNQ5, LOC100512210, PARP1, NEMF, MAPKBP1, NOL10, ABCF2, BMP1, LCN6, ANXA8, AGO4, LOC102165849,
ABCC1, DFFA, STS-2, CNIH3, CCDC24, SLC52A2, TBC1D23, PHACTR3, UBTD1, ZBTB8A, SNRNP35, CRISPLD2, MRTFA, HAT1, PTPRE, NT5DC3, CRACD, CDAN1, MRPL45, SGSM1, STUB1, TSR3, ENTPD8, PPP1R12B, DSPP,
ZNF134, EGFLAM, NDUFB1, CMTR1, KHDRBS3, CCDC120, CDIP1, TRIM65, MIR30D, UBE2C, MGRN1, MIR218-1, NKX2-3, VGLL3, SPOCK3, CD8A, SERPINB5, RRP15, SLC26A2, ASB13, DDX31, CCT8L2, TRIT1, MYLIP, ARHGEF40,
TM4SF18, AGAP1, MC3R, AP1S1, NARS2, TCF23, THBS2, RANBP6, SP110, KIF1C, KDM7A, PHF19, HMOX2, BTBD8, WHAMM, LOC100621521, VEGFD, APOA4, FMR1, CDC42EP4, CCDC60, STK40, TMEM255A, HYOU1, MUSK,
RALGDS, CCNJ, USB1, PPME1, PCGF3, PLCE1, PCGF1, TBC1D8, SLC2A5, LOC110258642, VRK3, RPL22L1, ZDHHC18, ANK1, LAMC3, BID, MCEE, STC2, RENBP, CHPF, CYRIA, GRIN2A, SCML2, LRRC19, CWF19L1,
NOC3L, K7GRN6_PIG, FBXO9, TNK2, SORCS3, EEF2K, SPPL3, CDCA7L, PDPN, BAX, NREP, SLC35A2, DELE1, KCTD10, ABHD4, CLIC2, KCNN3, ENG, NDFIP1, MCRS1, MIS18BP1, F10, ICMT, DDHD2, EREG,
CLPTM1L, SLC25A12, HP1BP3, LOC100515643, FAM89A, STEAP1, LOC100523079, THUMPD2, ADI1, SGSM2, SYNDIG1L, TRIM33, SLX4, ATP23, TAMALIN, LOC100525318, HS6ST3, THRB, KIAA2013, DCTN3, PPP2R5B, RPAP1, ABCG5, DTWD1, TGS1,
HENMT1, STRIP1, ZSWIM5, ABAT, ZNF346, RAMP2, CBX4, LAMP1, SPCS3, ABCC5, RSPO3, LOC100152712, TLE3, CEP43, ERICH3, CERS5, DGKE, NR1H2, INO80E, VAPA, FCHSD2, PTGIS, MAP4K4, MANF, CWC25,
CD22, MESD, NCL, MTMR9, NUS1, DNAJC16, BNIP2, PPARA, SRD5A1, RAB3GAP1, TOR4A, IFT122, EIF3D, ANOS1-2, ENTPD4, KCP, RIPK2, STAG3, TCP11L2, CSTA, CXCL10, PKDCC, DNASE1L3, ABRAXAS2, MMRN1,
PPP1R3G, ADPRH, SLC17A5, SLC35F1, ZNF276, GSKIP, NCKAP1L, SP2, FGG, ADAMTSL4, FARSB, LRCH3, CDA, TLL1, PTOV1, TMEM184C, PAQR3, SRGAP1, ZBP1, SLC19A1, CCPG1, PCNX1, PNCK, F13A1, LOC100157955,
CHMP1A, SLC30A1, DALRD3, CGRRF1, CEBPA, HEYL, INPP4B, EME1, CAMK1D, DNAAF2, CALHM2, NRG3, GCC1, IZUMO2, SORD, DCAF12, FRMD8, POLR2M, SSTR1, TELO2, CFAP58, GRIK3, DUSP13B, RTL1, YLPM1,
SYNE2, PHTF2, FBXO3, GLA, ENHO, RGS2, LIPH, SHARPIN, I3L9Z6_PIG, NRF1, SCFD2, NEDD8, ZNRF3, RBAK, NSUN2, TCERG1, PUS7, ZW10, TLN1, IGFBP2, STX1A, ARHGEF5, FAABTP, RFFL, TRIM24,
APOA1, MTHFD2L, A0A5G2R6Z1_PIG, TBCE, PCF11, ADD2, RHOD, ATXN7, SPCS1, SLC25A37, KLHDC7A, HDAC10, DAB1, SPATA3, INPP5D, AKT3, EPHA4, MTMR4, ROBO4, PHF8, RPP40, SKIL, GGA1, LOC100154959, TRIB1,
SLC16A5, FBXL18, MYH7B, GJB1, GCLM, OFD1, HDAC5, SAMD8, K7GKB8_PIG, SGSM3, PPM1M, SCN5A, LMTK2, CERT1, TARS1, PPP3R1, LRRC24, ALDOC, THAP11, ARHGAP30, ETFDH, ZNF467, AAK1, ZBTB35, MEPCE,
SFT2D2, TRPC1, FMO1, GDF9, MYC, CLSPN, MED1, NPFF, SMAD6, DIPK2A, NXT1, TMA7, CD1D, PRKAG2, C2CD5, COLGALT2, PLXNB3, SS18L2, NIPAL3, ESF1, SMARCA1, JAK2, RFXANK, PGAM2, CCDC107,
ACACA, ORAI2, SSPN, RAB29, MIR504, ATOSA, KCNIP2, ANKMY2, PRICKLE3, ARHGDIB, SP9, SLC2A12, METAP1D, ATG9B, NCOA5, DCPS, AP5M1, ZNF182, A0A5G2R693_PIG, F1RYH2_PIG, MPPE1, PTK7, MFAP5, SOX11, FBXO7,
TBC1D2, FHL3, DNM3, ADAMTS13, DNTTIP2, PLAGL1, P2RX6, MT1A, INTS4, TTYH2, RAB13, DYRK1B, POP4, MVK, FASTKD2, CGNL1, GSTCD, SOX17, ARF5, ZNF18, FASTKD4, CHST15, GFRA1, ATIC, MRPL47,
HSPA13, TMX1, HTRA3, HAS2, BHLHA9, C2orf88, ARHGAP24, C20orf27, LRIG2, LZTR1, NT5E, DNMT3B, MAT2B, SAE1, PRADC1, LCOR, AXIN2, LOC100623999, ELMO2, JAML, SMARCAL1, SLC45A1, SAMD4B, POGK, GIGYF1,
RASA3, TESPA1, TRMT10B, HK1, CBFA2T3, ESS2, MEX3A, RTN4IP1, TMEM243, NDUFA8, NMI, TKTL2, MYCBP2, CENPE, LRRC40, LAMA3, EPHB4, TCEAL4, SYT12, HLX, SLC18A2, SLTM, PFKFB2, TTC38, EXO1,
ssc-miR-365-3p, SETD5, ACTR8, NUP153, SLAMF6, COL13A1, EIF2S1, LOC102164547, KCNK15, TTL, UNC50, SCIN, PDE10A, NFKB1, CWF19L2, INTS7, NAV3, ZNF830, CASS4, SCARA5, EFR3B, PLCB1, TMEM255B, MAN1A1, ACOX3,
POLG, PDSS2, SEPTIN2, PAFAH1B3, REPS2, GSTZ1, EMC8, CHEK1, CAPN7, CD63, PTPRZ1, PCED1A, SCML4, S1PR3, MED10, MICALL1, F1RF63_PIG, GLMN, SLC30A4, LOC100517900, KLHL18, CARNMT1, MYCN, RFC4, STRADA,
RBM18, CYSRT1, HMG20A, PDGFA, ART1, TMEM151B, MAPK10, NGLY1, PSMG4, DTX4, ANGPT2, GPX8, SCN4A, PRSS22, ZNF410, AMBRA1, MIR7-2, STK16, OSGIN2, EHMT2, PACC1, GOLGA2, ATAD2, LAMTOR2, PSIP1,
WWOX, OXR1, BACE1, PAEP, DDX56, CALY, TMEM115, LOC100152873, NUTF2, LOC100521562, HIBADH, CRTAC1, CYTIP, GCA, ANAPC4, AREG, SLC8A3, FAM53C, MTFR1, HELB, CORO2B, ACSF2, TCFL5, HIPK3, TRUB2,
RBM5, WDR20, LOC100525350, CHST4, NPR1, HMGN3, AMBP, ATP10D, EOGT, CISD3, WASHC1, ATP6V1H, SYNPO2L, ALMS1, RELCH, PLEKHA2, TAF1B, AFG1L, TRIAP1, TSPAN33, SLA2, ATP6V1D, PHKG2, SLC66A1, SFSWAP,
SLC25A32, SULT4A1, PITPNM2, MEGF11, SH3TC2, RCAN3, NEIL3, OTULIN, GEMIN2, CA9, EDA, HOXA9, RAB26, IFRD2, COQ9, PRKAA2, DCT, CREM, CMTR2, GLMP, CZIB, GGTA1, ELMO3, DCLRE1A, PARD3B,
TP53I13, SETDB1, ITGB7, RBPMS2, GLI1, RUSC1, MMP16, BCL2L13, MYO5B, IRAK2, TLR9, DHX37, PTPN14, FCER1A, AKAP9, PIK3R4, PGRMC1, KDM1B, C3H2orf42, DLL4, PIK3IP1, RPS27A, PRRG1, ARMC7, SPART,
AP1S2, CPT1B, TAB1, ADTRP, GSTM3, TAFA3, HLCS, EIF2AK3, CH25H, TMEM62, EXOC6B, ALKBH5, HGF, NTRK3, PVRIG, RNF145, FAXDC2, IFT88, TMEFF2, NRAP, SHE, ASB15, XRCC5, PRKCH, TTI2,
DHX36, TFIP11, GEN1, NOL8, GGACT, NAPA, RNF5, CHAD, ATPAF2, NEGR1, TRIM21, JMJD6, NHLH2, CEP164, SLC29A3, A0A5G2QE41_PIG, GYG1, CD180, ERMP1, WNT10B, SMAD7, SIGIRR, ZNF518A, ARHGEF6, GPR15,
CRHR1, STK32C, PDYN, LIMK2, ZNF582, SMC2, GNA14, TPPP3, GRK5, ZNF287, SHISA2, PLEKHS1, NR1D1, JPH2, MCM3AP, DOK5, NUP133, FAP, PKN3, PINX1, PSMD10, CRYL1, GABPB2, ZNF606, KIF21B,
LOC100513346, UCP3, FOXL1, INTS14, PRXL2C, MIR27A, CADM2, RAF1, FLRT2, UBE3B, COMMD8, FBXO22, AGMAT, NTM, STX18, EDEM2, ANKRD50, TBX3, MTERF1, CD58, SLC1A1, TTLL3, CNOT4, PSD3, LOC110258722,
MIR181B-2, INPP5A, RAD18, MESP2, RTN4RL1, KASH5, LRP8, EBF3, TM2D3, CLEC16A, CHGB, NONO, FAM3D, NOL11, STARD10, PDAP1, BET1, TP53RK, STXBP6, APBB2, POU2AF1, SH3GLB2, CHORDC1, HS1BP3, TNS3,
EEF2KMT, TAF8, LOC100738739, RNF167, ABCB6, PCNP, CDX2, SLC16A10, CTH, ANP32E, HNRNPD, EYA1, C12orf29, FAM221B, SAP30L, MAP3K9, SNX11, NPAS2, PHF1, RSAD2, MYO18B, INTS6L, CNOT3, SSTR5, PRPF31,
XKR4, CDKN2A, PRDM15, TMEM183A, C19orf12, MCFD2, G2E3, HVCN1, OSBP2, ING4, MIR181C, RNF121, CREB3, CDKL5, DDX23, PITX2, TXNL1, USP54, IAH1, OTOP2, A0A286ZW56_PIG, EIF2B2, SACK1A, WASL, ZGPAT,
FAH, NDUFB6, VTI1B, ANKRD60, ARID3B, PAQR4, CD226, SCML1, SUSD4, CRY1, KDM6B, DHX58, GTPBP4, ITGA8, GANC, SLC36A1, THSD7A, EPG5, MAP2K5, SMYD2, MAP2, GPR173, TRAPPC11, TBX15, GUCD1,
CD274, ZNF629, CGN, FAM177B, TUBGCP4, AP1G2, P3H1, CEP20, CRLS1, RWDD4, SPRY2, LOC100519473, PAX5, TLR5, SLC45A2, FBH1, ARID4B, IFT52, COX15, ZNF516, LOC110259265, HS6ST2, MOCS1, ZNF329, EPHA1,
C7orf50, CRTC2, ZMAT5, DISP3, DHFR, MIR187, LMO3, PON2, INPP5K, ARL1, HCK, LZTS1, ARHGEF7, SCLT1, NENF, DENND4A, BLVRA, PPEF1, UBE2B, SCAF11, PACSIN2, PPP1R13L, GPR39, PSEN2, VPS52,
XPO4, MARK4, LOC100520042, ENGASE, SMARCAD1, WNT1, LOC100157785, PELO, ADAT2, MRPL52, TGFBR1, RSRC2, ZIC3, ORC1, ALG2, ALOX5AP, SLC35D1, TRAPPC13, LOC110258087, DLC1, STIP1, CDC42BPB, CEP295, MAP3K13, LDB3,
TRIM44, LPAR4, SMARCE1, SEC31B, HOXD8, NFASC, RUFY4, COG7, MR1, TBC1D8B, MED7, ILF3, SGCD, CIAPIN1, DENND3, FRAS1, SNX2, SERINC2, APOD, OLFML2B, VDAC1, PUS10, TTC9, CRADD, GNB3,
LIFR, HECTD3, KIFC1, MRPS34, ERO1A, CHST10, PEF1, FAM76B, SLIT3, IL18BP, PLCG1, PDP2, CDON, KDM5B, PHETA1, PANX1, SRP68, BCL6B, TUBGCP2, BCDIN3D, GYPC, ASF1A, RAD51B, MLX, PRM2,
PRIM1, RHOQ, ABHD5, FITM2, NFATC2IP, PPP1R16B, TRAPPC12, MFNG, SP7, HOMER2, CNDP1, DNAH12, LIN54, LRIF1, STK25, SEC22C, GNRHR2, SLC8B1, ZNF174, ADGRF5, ANAPC11, CFAP20, COL21A1, UTP18, ZNHIT6,
CIC, TMEM160, NXPE3, DARS1, B3GNT6, POLR3GL, NUAK2, FBXO5, TOMM34, DNTTIP1, PHF2, ADPRS, BSPRY, SLC43A2, VAC14, TAF4B, HDAC2, TPRG1L, TSPO, LOC100524431, SDSL, ZNF697, PLD4, SHISA9, MRPL48,
CRYM, RPAP3, DCUN1D5, THAP7, LOC100517524, POLR1A, KISS1, ARHGAP15, PPP2R5C, C9orf72, SMYD1, MMP14, ACVRL1, MDM4, NDUFB11, NEK4, ABCG1, RAI14, ATXN7L2, LOC100622424, RNLS, CDKN2AIP, HOXD4, DHTKD1, CNTFR,
SMPD2, DHX29, NLRP12, RP1L1, IGFALS, FBXL19, WFDC3, MTFP1, THBS3, LOC106504189, KCNJ8, SVEP1, EVI5L, HEATR1, SPRTN, WNK2, CHM, MIR935, MYB, PCDH9, WDR6, IGSF10, MAPKAPK5, LCORL, BUD13,
MMAB, TMEM135, ZNF24, RAB4B, C1orf198, STAMBP, BICDL1, ST6GALNAC1, UBE2D4, ZFAND5, VASH2, EMC9, PEPD, MGME1, REEP6, WAP, PTPN18, MAZ, ADORA1, SFRP2, AKAP10, PCGF5, SCAMP5, PHYHD1, C6H19orf33,
INO80, LOC100156119, SMC4, ROBO1, IGF2BP3, CYP2B6B, SH2D3C, KIF18B, IKBIP, PTBP2, TOR1AIP2, CLDN8, TUSC3, ADPRM, NELFA, SFRP5, RNF222, PREB, METTL4, SNAPC3, PWWP3A, CTNS, HMX1, ADAM10, MACC1,
VPS4A, BASP1, CENPC, ZNF507, LOC100152206, AGO2, TNFRSF4, GAREM1, MTHFSD, CREB1, SDCCAG8, PHF14, SLC39A4, PELI2, CASP8, ZNF789, TXNRD2, FKBP3, FXYD2, BGN, DNAJC14, CABCOCO1, AURKB, MRPL50, OSBPL3,
LIN37, PRPF3, FXYD5, GAL3ST1, L3MBTL3, GBE1, HINT1, AARS1, LZTFL1, PSMA3, COPS5, ZNF326, CTNNA2, DPF2, KCNC3, IKZF4, TNIP1, PLEKHH2, CCT6A, MOB3C, TAF13, CELSR3, DNAJA1, GALNT11, OVOL1,
COMMD3, ALDH6A1, FBXO6, ARHGAP18, LOC100736710, DHX40, ANAPC7, TNFRSF17, PCDH7, DIAPH3, DQX1, CLMN, NAA10, TSPAN9, TNNI1, EDNRA, OR51E2, ATG4C, UPRT, PADI2, NOVA2, MAB21L2, GTF3C1, ALDH4A1, NR4A1,
ITK, SDC1, QRFPR, CLIP1, TMC4, TCEANC, C4H8orf33, LOC100512926, DTNBP1, MCM8, ZNF280B, GAREM2, SCUBE3, SPACA4, BLTP1, NHSL2, ARID5A, FAM170B, GNL1, EFNA4, GAS2L3, PABPC1L, C1orf115, VPS37A, IGSF11,
KLHL32, TCHP, IARS1, PMM1, ZNF75D, GPATCH2L, SETD1B, FBXO42, PLAC8, IL33, TMED8, C1orf112, ISM2, ABCB10, GRTP1, P2RY4, MORC3, SERPINA3-2, GPR55, IL12A, NOXO1, VMA21, GLB1L, FLT3, AK2,
PEBP1, ACYP1, INPPL1, MSI2, SUSD3, C12H17orf75, RASSF10, RAP1GDS1, CCNK, RCAN2, LSM2, ZMIZ1, LAPTM5, RFX5, SCAPER, UCK1, DEFB1, SBSN, ADSL, NLRP7, THAP3, ACOT13, ADCY6, TMEM203, TFE3,
CLIP2, UBXN2A, LACC1, ACAD11, GUF1, ECHDC1, GRAP2, RHCE, NRSN2, NLRC3, ABHD11, A0A287B6P1_PIG, ALDH2, TPPP, SH3RF1, LMBRD1, MED27, GSS, COL4A1, B3GNT5, TRMT112, SPP1, PXDC1, TNRC6C, XPNPEP2,
NRXN2, TMEM158, AIFM3, TSPAN12, FILIP1L, JARID2, POU6F2, CDC40, CRYZL1, PHB1, EFS, GCC2, LOC100156766, MCAM, PAK6, ZER1, METTL25B, FAR2, CDK2, WDR87, CAP2, KANSL3, ADAM11, KLHL2, ZNF518B,
MYH1, BLOC1S1, SDF2, SEMA3C, TIFA, FRMD4B, CSRP2, LIF, COMMD4, SARM1, TGFB1, SETD9, MAN2C1, CASC3, GZMA-2, ARHGAP36, SLA, LRRC27, MIF, INPP5B, OR51E1, ICA1, PLA2G2C, SIKE1, PPIP5K1,
REG3G, MOK, TSPAN6, PM20D2, RIPK3, MARCKS, TINAGL1, CHADL, PIAS3, ARGLU1, GAS6, SATB1, INTS1, SOX13, NDUFA10, PFKFB4, GRSF1, RNF123, SOD3, MIR23B, GON7, MBD5, TTPAL, C14H22orf15, EXO5,
FBXL4, CPSF4, SPON1, MERTK, GTF3C4, CMKLR1, KTN1, ARFGEF1, CD19, GCG, CSKMT, CSRNP1, ETV3, UBR2, SGMS1, CDPF1, ARHGAP4, SMURF1, ABCA1, DNAL1, LRWD1, TESK1, SKAP1, TIMM22, MIR342,
RPL38, CSDC2, LOC100514986, KCNG2, ITGA9, DLK2, SLC39A11, PRSS23, DPF1, SLC35B2, SNAP91, MAD2L2, BAG2, NEU1, MYRIP, SLC25A43, SLC25A20, ZFP14, TBPL1, ADSS2, ITGB4, SMARCC1, PWP2, SULF2, MIR1285,
PSMC6, MAGEB18, IFI35, PLEC, AVPI1, A0A5G2QK97_PIG, HSPBAP1, ENTREP3, PICK1, CBX5, GLI2, LOC100512195, ESRRB, DPP8, LLPH, LOC100524144, GADD45G, MRRF, ADGRB3, GJD4, HMGB2, NR5A1, HEXIM1, MBOAT7, HSPB8,
ASH2L, I3LAX9_PIG, SIRAL2, GBP2, SSRP1, PRSS56, HIPK4, NRROS, TMOD2, PTPRU, DUSP2, SLC10A7, BTBD9, TMEM245, ZSCAN29, PCGF6, ATRNL1, CCDC69, NFXL1, TRAFD1, MFSD11, LTV1, NXN, SACM1L, LOC106504368,
SUCLA2, DTL, MGST2, NDUFA1, ZNF26, AACS, ARF3, USP6NL, JAG2, MIMS2, LDLRAD3, MRM3, ARHGAP25, TWF2, FGF10, TIPRL, ZCCHC14, EEF1E1, ATP10A, PPP2R5D, RPP38, STX2, P2RY10, GTF3A, GTF3C3,
PRPS1, NUP54, RALGPS1, ABCG8, EVI5, GATA3, KANSL2, MYO1G, LOC100513517, RLIM, SLC25A47, VWA5B2, RBM6, SUN2, C2orf76, C4orf46, AKR7A2, AMDHD2, TMEM191C, HUS1, ARRDC3, RANBP3, DPP6, C5H22orf23, BLTP3B,
EPDR1, MCM4, SV2A, PARS2, ATF5, IQSEC3, MRPS31, PGAM5, HID1, AK1, CNST, ACBD5, BLTP2, BLMH, LOC100517129, SNRPE, KAT8, LOC100517649, KIF17, WDR35, GSPT2, STEAP3, LRRC8B, LOC100153340, DOCK7,
ST6GALNAC5, PSMD8, POLR2H, DGKH, DCAF11, ATP2B4, PCDH19, MIR505, PRKD1, CRYBB3, METTL25, RARS1, SACK1D, RNF181, DOK1, MAFK, SRP54, LIMK1, IFFO2, RETNLB, ALDH1L2, SRM, INTS8, RANBP17, FAM178B,
IL22RA1, RXRG, CD209, RADIL, SYNE1, RIPOR2, BTBD17, HPS3, GHRHR, LMBR1L, FAM149B1, IPO8, RASSF6, COMMD1, CUL7, SLC12A7, TMEM260, IL18R1, ECHS1, C1QTNF7, HDAC4, TRIM25, CAMTA2, COQ5, RASA2,
HLF, PHF12, DNAJB2, SMN1, DNAJB5, WFDC1, SFI1, ROR1, PCSK9, PCDH1, NUAK1, SFXN4, CTSO, ADAMTS5, ST3GAL5, TESK2, TTI1, CDK8, CNIH1, FUOM, STK35, TIMM21, C8orf82, STXBP1, GSDMD,
SMAP1, MGP, CHST11, GCLC, MIR184, FAM177A1, GTPBP10, A0A287AZS3_PIG, AAAS, MAP3K8, FZD6, PPIH, PCNX4, MSANTD2, PUF60, MIR1224, LOC100522225, SLC5A2, FANK1, NAA16, LTA, PTCHD1, TTC39B, HAUS7, PTPN9,
PAN2, MDC1, TRUB1, HOXC13, PCM1, NSD1, MYCL, RITA1, SLC9A9, CHD1, DSG1, CCDC12, CHRD, ARL4A, DUSP4, RTN4R, SNAPC1, DNAJC22, SYNC, TRPC4, CARD10, DNM1, CDC7, DBF4, SLC2A7,
PNLIP, TULP4, DGAT1, PKNOX2, NQO2, ATP7A, ARSJ, PPFIBP2, MTO1, DMXL1, DCTD, MAMDC4, UTP3, VENTX, WDR48, RPS25, TOMM7, ENAH, TYSND1, SCN8A, PLXDC1, EPN3, PHF23, C1GALT1C1, GALNT18,
AASDH, TYRO3, CCR5, CADM3, MIB2, DISP2, IQCE, BECN1, GSE1, MMP24, NEMP2, RIPOR1, CNTN4, TIMP1, PGM2L1, CD2BP2, NCF1, ARHGAP27, DGKA, RAPGEF4, ITPKC, TNFAIP8, SMO, SMCP, CEP104,
PRICKLE2, PPP6R1, PCGF2, OXSM, ACTR3B, RPUSD3, MNAT1, PABIR2, LMNB2, MOSPD1, SGMS2, ZNF428, IL17RD, GNPDA2, SMS, ERH, TPMT, MIRLET7A-1, CD40LG, C4orf19, SSBP1, AP4S1, MCUR1, JMJD8, PCSK5,
PDS5B, NUP62, RHOF, PIH1D1, RAB3GAP2, RGS10, RNF135, ZBTB2, PPFIBP1, CDK12, LOC100523624, LRRC45, SLC5A6, EPC2, SAG, MMP7, IFT46, FUNDC1, RABL6, LOC100520329, SLC37A4, DNAJC27, ARMC1, CDK7, QTMAN,
SH3BP5L, FAM81A, RBM26, TNS2, KIF3C, ICE2, GARS1, FGFR3, EPHA7, FAM117A, MSMB, DOCK10, FXYD3, CORO6, SCRN3, USP2, SLC26A1, LAMTOR4, PKD2L1, KCNK17, ASAP2, EXOC7, ATG3, TMX4, PML,
CYTH4, VIRMA, NALF2, NIP7, SLC66A3, GRAMD1A, IL21R, CTNNBL1, CLEC3B, TLCD3B, SRSF12, SPRYD4, NEK3, WWC1, RTRAF, KITLG, ARHGAP6, MED9, NECTIN2, SNRPC, SALL2, MEOX2, LOC100152940, LZIC, CACNA1I,
ISOC2, SIDT1, EPHA2, HOXA5, OSBPL1A, TACO1, LOC100153205, PI4KB, KCNN4, ESYT2, POGZ, SMC6, LRRC8A, ZCCHC24, F12, LIAS, MTF1, USP21, ROR2, CRBN, INTS5, CUEDC1, NTNG1, CACNB2, CD302,
TAOK2, RMND1, SESN1, ZNF787, USP12, LRTM2, NPRL3, RNF139, ACER3, OAT, REST, SLU7, NUDT1, FAM78A, SLC41A3, DUS1L, PTH1R, SFMBT2, AGAP2, HECA, PPM1F, POP7, BLTP3A, ssc-miR-139-5p, ssc-miR-2366,
STK17A, P2RY1, SCFD1, NFATC2, VSIG10, SPTLC3, MAP1LC3A, KTI12, RUMY1, OGFOD3, ANGPTL2, GZMA, ARMC9, HAX1, ZBTB47, CEP68, RAB11FIP2, PRKAR2B, CDKN3, SLCO2B1, DOCK11, USP35, MYO5A, NKAPD1, ADGRA2,
METTL9, SEMA3G, ROCK1, ssc-miR-1249, NAGPA, WDR26, RIPK1, MRPL38, DACT2, LIG4, NUP35, RHNO1, CCNDBP1, SHC1, UNC13D, CLDN1, ZCCHC17, NOLC1, SGO2, TMEM41A, CABLES1, ZNF827, GADD45B, PRIM2, CLCN5,
TRAP1, ABCC10, ESCO2-2, ADHFE1, CCDC82, VPS18, RASGRP3, RNGTT, HOXD3, EEF1D, ZNF655, GPR183, TANGO2, MRPS25, CLEC11A, CCM2, CNNM3, PRPS2, CC2D1B, ANKRD27, NOL12, ADK, SORCS2, FYTTD1, NIPAL4,
ANK2, XPO5, ZBTB7B, TIPIN, LEF1, CD69, LDB2, APLF, TEX2, TGFBRAP1, K7GSB8_PIG, GFM1, TERF2, DOC2A, TNF, CEP350, NEURL3, FLYWCH1, SNTB1, SCAND1, ITGB1BP2, ERICH1, RAB11FIP5, GGA2, ADRA1A,
RNASEH2B, I3LN83_PIG, IL34, LRR1, NAA35, C11orf54, CWC22, ADAM15, EMC2, PLXND1, TNFRSF12A, RCHY1, GMPR2, MRPL10, NPL, ARPIN, WDR47, EML3, NFKBIA, RPRD1B, VPS35L, ZNF449, C7orf25, ANKS1A, SUCO,
PTPN4, CD44, REPIN1, BACH2, C4BPA, ATG14, CHN2, CLASP2, DCTN2, PRKAB1, VWF, CREB5, FZD7, POLE3, ANAPC10, ADAMTS10, RPF2, A0A287B5Q2_PIG, ALCAM, GNLY, TMUB2, ADO, CBX8, ATP6V1F, PKP1,
DPP4, ADGRL3, DRD2, PAK3, CDH22, SLC41A2, TTC14, DAG1, PDP1, PLCD1, MTARC1, PLA2G3, A0A5G2QZ01_PIG, FIGN, TRNT1, ZWILCH, FAT3, HK3, CSRNP3, GPR108, BICD2, PDXK, CPED1, TMEM209, RNF144A,
CASP8AP2, TTLL10, CD38, SELENOT, MCM3, NANS, HOXD10, PLK4, EPHX2, COX7A1, XYLT1, IRF2BP1, EHBP1, MAPDA, IKBKG, WDR3, ASXL1, RAB19, GTF3C6, MTM1, TBC1D2B, SLC6A6, GPR160, GDPD2, MRPS6,
PHF7, MFSD8, MICAL1, FOXM1, PLEKHO1, GORAB, TCF21, GRAMD2B, GRP, COL8A2, SLC25A38, SLC35E4, CUX1, TACC3, DUSP28, LOC100517771, TMEM120B, ASAH2, IFT43, POMT2, DCAKD, ANKRD46, R3HCC1L, ADGRL4, TEAD3,
UROS, TP53, ACKR4, LOC100518301, TMEM259, LOC100738412, CIZ1, MPDZ, SLCO5A1, C11orf80, TMEM131L, FMO5, TMEM231, SLC30A8, XPOT, HDAC9, PLCH2, ABI2, CLCN1, ZNF398, GNAZ, DBNL, AHCYL1, CLN6, POMT1,
MIR23A, ANKRD34C, TNFSF12, ANGEL1, CCDC188, NHS, TIGAR, LMTK1, ACOX2, ZSWIM8, BANP, SYT9, ARHGEF19, INPP1, REXO5, DDX1, PAQR9, C5orf15, C1RL, IMP4, PCDH15, CLK3, SEPTIN5, PI4K2A, NUDCD1,
MYO1B, YDJC, SCMH1, CPOX, TEX44, RUNX2, APOOL, LCAT, HEBP1, MAP1LC3B, ZNF146, MRPL20, CHRDL2, LOC110259080, GNL3, CCRL2, TANC1, DPY19L3, CASR, NEDD9, HSD17B7, HMBS, IL20RA, SLA-DMB, MBD1,
FXN, TMEM37, KCTD12, HR, TRNAU1AP, TUFT1, MPZL3, UBL7, FHIP1B, VANGL1, AP1AR, PBXIP1, EXD3, EEIG2, ASTE1, C2CD2L, ZNF239, KIF24, SLC25A28, C2CD3, SP6, STX12, PDE4B, NPTXR, CPT2,
CCDC9, SCAF8, EDDM3B, HCFC2, DCAF13, AAGAB, SLC38A10, SLC30A5, AHRR, PDCL, LNPEP, LSM11, OSTF1, NDC1, TSC2, LYAR, UTF1, ZNF365, SLAMF7, CRB2, AGTR1, SLC39A1, RAC2, BARD1, AZIN2,
DVL1, INTS6, TRAF2, NPLOC4, TAGAP, ELP2, TSHZ1, MGAT2, SIM1, MIR212, CEP131, MOSPD2, TAPT1, JADE3, ITGAE, P2RY12, ARID5B, UBTF, LOC100737988, ACKR1, WLS, TIMCC, UFM1, CSF2, HNF1A,
PAX2, KLHL33, KCNA3, NABP2, MIR105-1, VIPR2, PECAM1, SLC10A2, LOC100524388, NANOS1, GATA5, POLE, SLC30A3, VILL, RPRML, GOLGA1, WDR77, MNDA, KLHDC2, GOLGA3, AFF2, NTAQ1, GOLGA5, ADAMTS2, HSPA14,
SLC25A40, NDUFA3, INPP5J, MRPL3, VMA12, PAQR6, A0A287BQ31_PIG, MTOR, DYNC1I2, MED25, RGS16, SPSB3, STOX2, DHX57, A0A5G2QDW9_PIG, RTTN, MIR874, ALG8, CREB3L4, PECR, PHLDA1, THOC6, POLH, MYEF2, FOXE3,
ABCA6, TBC1D31, LIG3, SNX7, PIANP, EIF2AK2, CFAP184, RNF26, STK26, DOK7, LY75, RNF157, PFDN6, LOC100739499, SIGLEC5, A1CF, SIPA1L1, ZKSCAN8, CDC14A, PDGFD, CTSV, ALDH1L1, EEF2, MYSM1, RABAC1,
ENO4, CA11, UBXN8, XPC, SLC25A36, HNMT, TMEM184A, FGD2, RBM15B, MESP1, PRDM10, SUPT3H, MNMIP1, BCAP31, SCARA3, BTC, LOC100512174, HAMP, MDFI, BICRA, ARHGEF15, CIART, NDST2, C12orf65, TENT5B,
MTHFD1, DHRS9, RELT, ADAMTS9, CDC34, LHX6, PCBP4, FUT2, UBXN7, PTPN3, SCCPDH, C2CD2, METTL6, EPHA5, LYVE1, LOC100524737, SYF2, GIMAP6, UBALD1, GPT, SFXN5, SKOR2, LOC100153366, HEATR5B, SUN1,
SYBU, MAML2, POLD2, VPS8, BCKDHB, UXT, DDX18, HPS5, SLC7A9, PCCA, SCARF2, MDK, SMUG1, CEP97, BANK1, RCBTB2, SERPINE2, ERO1B, NIM1K, MAN1C1, MICU1, L1CAM, AS3MT, TMEM106B, GAK,
FHIP2B, EGFL7, GPC1, TFEC, CCNC, ELAVL2, CASD1, NRIP2, DNAJB12, EIF4E2, OPHN1, PRM1, ACIN1, CLDN18, LOC100624149, IL1B2, LOC100514282, CACNA2D1, SLC13A1, LOC100153094, TMEM237, TRERF1, PRKCZ, CLU, MIR34A,
ACOT9, ZNF23, CCDC90B, MGMT, COL8A1, ANO9, FBXO4, TBC1D13, ZNF687, NOAZFP, SDE2, PCBD1, OAZ2, SIRT5, GPER1, ALOX15B, NLN, PRKD2, HIRIP3, RPA1, CP, LHX2, GCN1, CKAP2, IYD,
MACO1, PPP2R5A, SERPINA5, ARL2, APEX2, CTNND1, TFPT, CLDN5, FANCG, IGSF8, DLGAP5, LOC100624226, MTFR2, NCALD, ANAPC2, GPR132, SLC20A2, TRIM27, XPR1, PTGFRN, VCPIP1, CD200, FNBP1, GAB2, CFAP97,
ZNF689, MASP1, TMEM140, COA4, MAU2, NCAM1, CRACR2A, TMEM229B, EIF2B5, DOLK, SASH3, HERC4, KYAT3, ARHGAP11A, VAMP2, COQ8A, PLA2R1, FUCA2, OIP5, TRIM15, ANLN, ATG2A, SERTAD1, MRPS17, BRD7,
TAB3, SS18, SCAF4, CLPB, GPC6, ELMOD3, ALG6, MIR146B, ETFB, NME4, PAXBP1, PER1, CHST2, SMYD5, SDC3, AP2A1, GATA2, KIF4A, CYB561, MRE11, ND6, CUTA, OTUD4, HERC6, NPHP3,
WIPI2, GK5, ZNF451, LRP11, KLHL22, ACTA1, NEURL1, TEC, CHD4, NAMPT, MS4A12, PYM1, GGCX, C1QTNF1, MBTD1, KLHDC8A, PSMD14, OMA1, TMEM263, XPNPEP3, PYROXD2, ZFP1, FOXI2, SLC25A17, INTS9,
EDARADD, GAA, CASP6, KDM3A, PISD, METAP1, LHFPL7, WDR76, LOC100620521, C8orf37, NMRAL1, CD200R1, MLLT3, AKR1B1, ZNF184, SIX2, WDR11, CUL5, TTC9B, TADA1, CTNND2, EXOSC9, SLC18B1, BCL6, CD40,
ABCB9, ANKRD11, SRP9, MGAT5, NAPB, MRPS35, GARRE1, LOC100158011, ACP6, PBX3, ACE, OSMR, FCMR, PIP4P2, CSF1, RAB25, PBK, BMP2K, PSMD9, GATC, TJP2, HACD4, NUP205, SORBS3, SLC27A4,
PHKB, PDE1A, ARHGEF10L, EAF2, JCAD, LOC100738642, MEMO1, TADA2A, RPS6KB1, TLL2, DCAF10, SEC11C, TRAPPC14, EFCAB7, SNX13, TGFBR3, FPGS, PLXNB1, ABHD3, LOXL2, CHSY1, TRIM8, PSMD7, PIK3R5, TPST2,
IL17B, LOC100512181, TRIM68, PRR35, PTRH2, ZMYM2, MIR210, AAMP, TDG, DENND2B, GDF11, PRMT7, PANK4, NKX2-4, DTX3L, LHFPL1, ZBTB16, VPS13B, MTR, SCN7A, TNPO1, IL25, CCDC137, SOCS7, RBBP9,
ADRA1B, CEP41, TBL2, SMPD3, ZFYVE26, MIR196A-2, UIMC1, A0A480RQR3_PIG, SNX33, XRN2, HCFC1R1, LOC100515837, NPAT, LEO1, DOLPP1, SH3PXD2A, FIGLA, COL22A1, SASS6, PHETA2, ESYT1, RAD17, FKBP4, TRDMT1, ARL14,
NKX1-2, PHC3, MRC1, VASH1, GALNS, IFNA1, GRIN2C, RNF7, LOC100519177, ECD, FEN1, AKAP12, GAPVD1, ssc-miR-769-3p, BACC1, FKBP1B, CCDC47, ANKRD16, PHYHIPL, ITGA4, GCKR, DERL3, MON2, XKR6, CCNE1,
PARP2, F8, LACTB2, SART3, SERTAD4, HYI, PALS1, KCTD9, PIKFYVE, GPRC5C, BICDL2, CYB5R3, HEMK1, TTLL5, NGB, ERBB4, PRKCQ, AP4B1, CDC25A, GPHN, SUSD1, WT1, PPID, CCL3L1, KCNIP1,
SLC75A1, NDUFB4, F1RWE6_PIG, RERE, L3MBTL2, APLP1, MTERF2, BLOC1S5, COL15A1, DENND2C, IFNAR2, CDADC1, LOC100513863, FAM120B, ATR, MYBL1, NKX6-1, SLC35F5, BNIP1, TOMM40, RHOBTB1, GRIA1, ERMAP, ZNF292, TRIM26,
NCF4, TMEM92, ITGA2B, SP4, SPRY4, PIAS4, RINT1, ASB1, ATP6V1C1, SLIT2, PRLR, SMC1A, JUNB, USPL1, CD247, NRIP1, ANKS6, HAND2, NACC1, MYL1, PDZRN4, F2RL2, STEAP4, COX10, SLC26A6

Term: colon
The part of the large intestine that extends from the cecum to the rectum.
Identifier: BTO:0000269
Parent terms: part of large intestine; part of colorectum
